DDI2 (Saccharomyces cerevisiae): relations recorded in curated interaction databases

DDI2 interacts with NAF1 (IntAct) [PMID 14690591]; SSA1 (IntAct) [PMID 19536198]; SSA2 (IntAct) [PMID 19536198].